# zona pellucida receptor complex

Organism: Bos taurus
Source: Gene Ontology annotations
Aspect: cellular component
Evidence codes: IBA biological aspect of ancestor; IEA electronic annotation

A multisubunit complex comprising the chaperonin-containing T-complex and several other components involved in mediating sperm-oocyte Interaction.

Genes annotated directly (1):
- ZPBP2 (zona pellucida binding protein 2): part of, IBA; IEA

Genes annotated directly: part of, IEA (5):
CCT3, CCT2, TCP1, CCT4, HSPA1L

Identifier: GO:0002199
Parent terms: is a protein-containing complex
